Gene set: TG(18:3(6Z,9Z,12Z)/20:2n6/18:3(9Z,12Z,15Z))
Species: Homo sapiens
Database: Harmonizome dataset HMDB Metabolites of Enzymes
Link: http://www.hmdb.ca/metabolites/HMDB53090
Set type: metabolite
Association: protein-metabolite associations by manual literature curation
Measurement: association by literature curation

Genes (34):
- CD36 (CD36 molecule (CD36 blood group))
- MOGAT3 (monoacylglycerol O-acyltransferase 3)
- P4HB (prolyl 4-hydroxylase subunit beta)
- DGAT1 (diacylglycerol O-acyltransferase 1)
- MOGAT2 (monoacylglycerol O-acyltransferase 2)
- LIPC (lipase C, hepatic type)
- APOA4 (apolipoprotein A4)
- MTTP (microsomal triglyceride transfer protein)
- CETP (cholesteryl ester transfer protein)
- PNPLA3 (patatin like domain 3, 1-acylglycerol-3-phosphate O-acyltransferase)
- APOA1 (apolipoprotein A1)
- CPT2 (carnitine palmitoyltransferase 2)
- CES1 (carboxylesterase 1)
- SLC27A1 (solute carrier family 27 member 1)
- APOE (apolipoprotein E)
- LIPA (lipase A, lysosomal acid type)
- PNPLA4 (patatin like domain 4, phospholipase and triacylglycerol lipase)
- CPT1A (carnitine palmitoyltransferase 1A)
- PNLIP (pancreatic lipase)
- LPL (lipoprotein lipase)
- PNLIPRP2 (pancreatic lipase related protein 2 (gene/pseudogene))
- APOA5 (apolipoprotein A5)
- LIPE (lipase E, hormone sensitive type)
- APOC3 (apolipoprotein C3)
- PLB1 (phospholipase B1)
- APOB (apolipoprotein B)
- CEL (carboxyl ester lipase)
- CPT1B (carnitine palmitoyltransferase 1B)
- LIPG (lipase G, endothelial type)
- DGAT2 (diacylglycerol O-acyltransferase 2)
- MGLL (monoglyceride lipase)
- LIPF (lipase F, gastric type)
- PNLIPRP1 (pancreatic lipase related protein 1)
- MOGAT1 (monoacylglycerol O-acyltransferase 1)
